# (R)-2-hydroxyglutarate dehydrogenase activity

Organism: Caenorhabditis elegans
Source: Gene Ontology annotations
Aspect: molecular function
Evidence codes: IEA electronic annotation

Catalysis of the reaction: (R)-2-hydroxyglutarate + acceptor = 2-oxoglutarate + reduced acceptor.

Genes annotated directly (1):
- dhgd-1 (D-2-hydroxyglutarate dehydrogenase, mitochondrial): enables, IEA

Identifier: GO:0051990
Synonyms: D-2-hydroxyglutarate dehydrogenase activity
Parent terms: is a oxidoreductase activity, acting on CH-OH group of donors
